# endosome to lysosome transport

Organism: Homo sapiens
Source: Harmonizome dataset GO Biological Process Annotations
Set type: biological process
Association: gene-biological process associations from curated gene annotations
Measurement: association by literature curation

The directed movement of substances from endosomes to lysosomes. (Gene Ontology, GO_0008333)

Genes (31):
ADRB2, AKTIP, ATG14, BECN2, CDX2, CHMP5, DENND3, FHIP1B, GPRASP1, HGS, HMGXB4, HOOK1, HOOK2, HOOK3, KIF13A, M6PR, MGRN1, MTM1, RAB12, RAB7A, RHOB, RILP, SCYL2, SNAPIN, SNX16,
SNX27, SORT1, STX8, TRAK1, VAMP7, VIPAS39

Link: http://amigo.geneontology.org/amigo/term/GO:0008333
